Organism: Homo sapiens
Source: miEAA, GO Annotations indirect mature

microRNAs (107):
- hsa-miR-4725-3p
- hsa-miR-106b-5p
- hsa-miR-4271
- hsa-miR-93-5p
- hsa-miR-766-3p
- hsa-miR-1249-5p
- hsa-miR-17-5p
- hsa-miR-6733-5p
- hsa-miR-323b-5p
- hsa-miR-4710
- hsa-miR-6813-3p
- hsa-miR-4728-5p
- hsa-miR-26b-5p
- hsa-miR-193a-3p
- hsa-miR-6797-5p
- hsa-miR-98-5p
- hsa-miR-181c-3p
- hsa-miR-3944-3p
- hsa-miR-154-5p
- hsa-miR-3153
- hsa-miR-3177-3p
- hsa-miR-1253
- hsa-miR-20a-5p
- hsa-miR-3151-5p
- hsa-miR-4489
- hsa-miR-6736-3p
- hsa-miR-3150b-5p
- hsa-miR-338-3p
- hsa-miR-4513
- hsa-miR-4498
- hsa-miR-564
- hsa-miR-6883-5p
- hsa-miR-26a-5p
- hsa-miR-185-3p
- hsa-miR-15a-5p
- hsa-miR-8089
- hsa-miR-3677-3p
- hsa-miR-758-5p
- hsa-miR-6074
- hsa-miR-16-5p
- hsa-miR-6739-5p
- hsa-miR-3150a-5p
- hsa-miR-494-5p
- hsa-miR-148a-5p
- hsa-miR-762
- hsa-miR-29c-3p
- hsa-miR-3972
- hsa-miR-605-3p
- hsa-miR-4492
- hsa-miR-627-3p
- hsa-miR-5697
- hsa-miR-4465
- hsa-miR-193b-3p
- hsa-miR-548b-3p
- hsa-miR-3065-3p
- hsa-miR-3194-5p
- hsa-miR-99a-5p
- hsa-miR-5186
- hsa-miR-519d-3p
- hsa-miR-2053
- hsa-miR-106b-3p
- hsa-miR-410-5p
- hsa-miR-29a-3p
- hsa-miR-6855-3p
- hsa-miR-29b-3p
- hsa-miR-3613-3p
- hsa-miR-4668-5p
- hsa-miR-5584-5p
- hsa-miR-641
- hsa-miR-3136-5p
- hsa-miR-1202
- hsa-miR-6867-3p
- hsa-miR-4267
- hsa-miR-4439
- hsa-miR-7855-5p
- hsa-miR-629-3p
- hsa-miR-15b-5p
- hsa-miR-4511
- hsa-miR-3148
- hsa-miR-4283
- hsa-miR-195-5p
- hsa-miR-6770-5p
- hsa-miR-141-3p
- hsa-miR-3617-5p
- hsa-miR-6785-5p
- hsa-miR-4700-5p
- hsa-miR-671-5p
- hsa-miR-583
- hsa-miR-20b-5p
- hsa-miR-584-5p
- hsa-miR-4738-5p
- hsa-miR-1297
- hsa-miR-3679-3p
- hsa-miR-374a-5p
- hsa-miR-6857-3p
- hsa-miR-31-3p
- hsa-miR-4272
- hsa-miR-5001-5p
- hsa-miR-142-3p
- hsa-miR-1306-5p
- hsa-miR-218-2-3p
- hsa-miR-4667-5p
- hsa-miR-149-3p
- hsa-miR-6780b-5p
- hsa-miR-508-5p
- hsa-miR-2110
- hsa-miR-4446-5p

microRNA set: DNA demethylation of male pronucleus (GO:0044727)
